Gene list: purine ribonucleotide catabolic process (GO:0009154)
Species: Caenorhabditis elegans
Database: WormEnrichr library GO Biological Process GeneRIF
Set type: genes linked to the term through PubMed papers that mention both

Genes (19):
acox-1.1 acox-1.2 arl-13 arl-3 dlk-1 egl-4 gcy-8 glb-5 gpa-3 hif-1 kcc-3 laf-1 mei-1 odr-1 pab-1 pab-2 tax-4 umps-1 unc-119
